Organism: Caenorhabditis elegans
Source: WormEnrichr library GO Biological Process GeneRIF
Set type: genes linked to the term through PubMed papers that mention both

Genes (42):
cdc-25.1 cdh-4 ceh-13 chs-1 chs-2 cpz-1 cup-5 daf-16 efl-1 elt-2 elt-7 eps-8 erm-1 hlh-6 hlh-8 hpl-1 htz-1 ins-7 lag-1 lin-35 mat-3 med-1 med-2 mex-3 mex-5
mrp-4 mrp-5 oma-1 pad-2 pam-1 pha-1 pha-4 pie-1 rrf-1 set-2 skn-1 sma-1 tam-1 tat-2 tbx-35 unc-94 wrt-5

Set: embryonic digestive tract development (GO:0048566)
